positive regulation of chondrocyte proliferation
Gallus gallus, Gene Ontology annotations

Any process that increases the frequency, rate or extent of the multiplication or reproduction of chondrocytes by cell division, resulting in the expansion of their population. A chondrocyte is a polymorphic cell that forms cartilage.

Identifier: GO:1902732
Synonyms: positive regulation of cartilage cell proliferation; positive regulation of chondrocyte cell proliferation; up regulation of cartilage cell proliferation; up regulation of chondrocyte cell proliferation; up regulation of chondrocyte proliferation; up-regulation of cartilage cell proliferation
Parent terms: is a positive regulation of cell population proliferation
Regulates: positively regulates chondrocyte proliferation
Aspect: biological process
Evidence codes: IEA electronic annotation

Genes annotated directly (2):
- SOX9 (SRY-box 9): involved in, IEA
- TF (transferrin (ovotransferrin)): involved in, IEA
